submandibular gland primordium (part 2 of 2)
Mus musculus, Alliance of Genome Resources curated wild-type expression

Identifier: EMAPA:17755
Parent terms: is a salivary gland primordium
Child terms with annotated genes: submandibular gland primordium epithelium (80); submandibular gland primordium mesenchyme (47)
Aspect: anatomical structure

Genes expressed here, continued:
- Mrpl17: (TS23, RNA in situ) PMID:21267068
- Ptgfrn: (TS23, RNA in situ) PMID:21267068
- Snw1: (TS23, RNA in situ) PMID:21267068
- Pdlim5: (TS23, RNA in situ) PMID:21267068
- Eif4a3: (TS23, RNA in situ) PMID:21267068
- Aqp11: (TS22, RT-PCR) PMID:20156259; (TS21, RT-PCR) PMID:20156259; 1 more
- Fndc3a: (TS23, RNA in situ) PMID:21267068
- Rbm48: (TS23, RNA in situ) PMID:21267068
- Mmp15: (TS21, RT-PCR) PMID:39217171; (TS23, RT-PCR) PMID:39217171
- Fgf1: (TS22, RNA in situ) PMID:16123981; (TS23, RNA in situ) PMID:21267068; 1 more
- Chst2: (TS23, RNA in situ) PMID:21267068
- Gtf2i: (TS23, immunohistochemistry) PMID:20642858
- Wipi2 (WD repeat domain, phosphoinositide interacting 2): (TS23, RNA in situ) PMID:21267068
- Prol1: (TS23, RNase protection) PMID:9651522
- Cdin1: (TS23, RNA in situ) PMID:21267068
- Acot1: (TS23, RNA in situ) PMID:21267068
- Sox2: (TS20, western) PMID:27369076; (TS22, western) PMID:27369076; 1 more
- Spdl1: (TS23, RNA in situ) PMID:21267068
- Ca12: (TS23, RNA in situ) PMID:21267068
- Cbx1: (TS23, RNA in situ) PMID:21267068
- Pdgfb: (TS21, RT-PCR) PMID:18559345; (TS22, RT-PCR) PMID:18559345
- Gmds: (TS23, RNA in situ) PMID:21267068
- R3hcc1l: (TS23, RNA in situ) PMID:21267068
- Eif2s1: (TS23, RNA in situ) PMID:21267068
- U2af2: (TS23, RNA in situ) PMID:21267068
- Tcf25: (TS23, RNA in situ) PMID:21267068
- Sbno2: (TS23, RNA in situ) PMID:21267068
- Dctd: (TS23, RNA in situ) PMID:21267068
- Slc35e1: (TS23, RNA in situ) PMID:21267068
- Plekhg3: (TS23, RNA in situ) PMID:21267068
- Rrs1 (ribosome biogenesis regulator 1): (TS23, RNA in situ) PMID:21267068
- Nr3c1: (TS22, western) PMID:7883868
- Rab5if: (TS23, RNA in situ) PMID:21267068
- Ier2: (TS23, RNA in situ) PMID:21267068
- Lamc2: (TS23, RNA in situ) PMID:21267068; (TS23, RT-PCR) PMID:17601529; 3 more
- Plcg1: (TS21, western) PMID:12761849; (TS23, western) PMID:12761849; 1 more
- Gm10340: (TS23, RNA in situ) PMID:21267068
- Sart1: (TS23, RNA in situ) PMID:21267068
- Cldn2: (TS22, immunohistochemistry) PMID:15366020
- Irx2: (TS23, RNA in situ) PMID:21267068
- Qki: (TS23, RNA in situ) PMID:21267068
- Dgkz: (TS23, RNA in situ) PMID:21267068
- Yars2: (TS23, RNA in situ) PMID:21267068
- Tacc3: (TS23, RNA in situ) PMID:21267068
- Prkcg (protein kinase C, gamma): (TS23, western) PMID:12761849; (TS22, western) PMID:12761849; 1 more
- Smc4: (TS23, RNA in situ) PMID:21267068
- Col9a2: (TS23, RT-PCR) PMID:39217171
- Serpinb6b: (TS23, RNA in situ) PMID:21267068
- Rcc2: (TS23, RNA in situ) PMID:21267068
- Amer2 (APC membrane recruitment 2): (TS23, RNA in situ) PMID:20503382
- Smc2: (TS23, RNA in situ) PMID:21267068
- Mcm8 (minichromosome maintenance 8 homologous recombination repair factor): (TS23, RNA in situ) PMID:21267068
- Dstn: (TS23, RNA in situ) PMID:21267068
- Adipor1 (adiponectin receptor 1): (TS23, RNA in situ) PMID:15939384
- Enoph1: (TS23, RNA in situ) PMID:21267068
- Lonp1: (TS23, RNA in situ) PMID:21267068
- Cds1: (TS23, RNA in situ) PMID:21267068
- Homer3: (TS22, immunohistochemistry) PMID:32070057; (TS22, RNA in situ) PMID:32070057
- Galnt11: (TS21, RT-PCR) PMID:31882545
- Gabra1 (gamma-aminobutyric acid type A receptor subunit alpha 1): (TS23, RNA in situ) PMID:21267068
- Nav2: (TS23, RNA in situ) PMID:21267068
- Plxdc2 (plexin domain containing 2): (TS23, RNA in situ) PMID:21267068
- Usf1: (TS23, RNA in situ) PMID:21267068
- Nt5dc2: (TS23, RNA in situ) PMID:21267068
- Noc4l: (TS23, RNA in situ) PMID:21267068
- Pdgfc: (TS23, RNA in situ) PMID:21267068
- Kcnk1: (TS23, RNA in situ) PMID:21267068
- Ntf5: (TS23, RT-PCR) PMID:39217171
- Hs3st2: (TS23, RNA in situ) PMID:21267068; (TS21, RT-PCR) PMID:39217171
- Mrpl24: (TS23, RNA in situ) PMID:21267068
- Mrps15 (mitochondrial ribosomal protein S15): (TS23, RNA in situ) PMID:21267068
- Pdgfrb (platelet derived growth factor receptor, beta polypeptide): (TS21, RT-PCR) PMID:18559345; (TS22, RT-PCR) PMID:18559345
- Trip13: (TS23, RNA in situ) PMID:21267068
- Atp6v1b1: (TS23, RNA in situ) PMID:21267068
- Hmgb2: (TS23, RNA in situ) PMID:21267068
- Trib1: (TS23, RNA in situ) PMID:21267068
- Ehf: (TS23, RNA in situ) PMID:21267068
- Itgb1: (TS23, RNA in situ) PMID:21267068
- Slc35f2: (TS23, RNA in situ) PMID:21267068
- Hdgf: (TS23, RNA in situ) PMID:21267068
- Rnase2a: (TS23, RNA in situ) PMID:21267068
- Cpap: (TS23, RNA in situ) PMID:21267068
- H2-Oa: (TS23, RNA in situ) PMID:21267068
- Slc16a1: (TS23, RNA in situ) PMID:21267068
- Ptprk: (TS22, RNA in situ) PMID:9510027
- Dhx9 (DExH-box helicase 9): (TS23, RNA in situ) PMID:21267068
- Hs2st1 (heparan sulfate 2-O-sulfotransferase 1): (TS21, RT-PCR) PMID:39217171
- Uck2: (TS23, RNA in situ) PMID:21267068
- Spry2: (TS23, RNA in situ) PMID:11960706
- Erbb4: (TS22, RT-PCR) PMID:15254894; (TS21, RT-PCR) PMID:15254894; 1 more
- Ciapin1: (TS23, RNA in situ) PMID:21267068
- Iars1: (TS23, RNA in situ) PMID:21267068
- Cep83: (TS23, RNA in situ) PMID:21267068
- Ak3 (adenylate kinase 3): (TS23, RNA in situ) PMID:21267068
- Cldn10: (TS22, immunohistochemistry) PMID:33305192; (TS23, RT-PCR) PMID:39217171; 1 more
- Lgi2 (leucine-rich repeat LGI family, member 2): (TS23, RNA in situ) PMID:21267068
- Cpd (carboxypeptidase D): (TS23, RNA in situ) PMID:21267068
- Rab17: (TS23, RNA in situ) PMID:21267068
- Atl2: (TS23, RNA in situ) PMID:21267068
- Pde9a: (TS23, RNA in situ) PMID:21267068
- Eps8: (TS22, RNA in situ) PMID:7566980
- Pcsk6: (TS23, RNA in situ) PMID:21267068
- Kpna1 (karyopherin subunit alpha 1): (TS23, RNA in situ) PMID:21267068
- Mybbp1a: (TS23, RNA in situ) PMID:21267068
- Pfkl: (TS23, RNA in situ) PMID:21267068
- Usp21: (TS23, RNA in situ) PMID:21267068
- Acp1: (TS23, RNA in situ) PMID:21267068
- Mtx1: (TS23, RNA in situ) PMID:21267068
- Cyc1: (TS23, RNA in situ) PMID:21267068
- Dcaf17: (TS23, RNA in situ) PMID:21267068
- Uchl4: (TS23, RNA in situ) PMID:21267068
- Grhl2: (TS23, RNA in situ) PMID:21267068
- Nanp: (TS23, RNA in situ) PMID:21267068
- Mt1: (TS23, RNA in situ) PMID:21267068
- Hs3st1: (TS23, RT-PCR) PMID:39217171; (TS23, RNA in situ) PMID:21267068; 1 more
- Zcchc2: (TS23, RNA in situ) PMID:21267068
- Plpp2: (TS23, RNA in situ) PMID:21267068
- Bcl2l14: (TS23, RNA in situ) PMID:21267068
- Gtf2h2: (TS23, RNA in situ) PMID:21267068
- Dazap2: (TS23, RNA in situ) PMID:21267068
- Mfsd2a: (TS23, RNA in situ) PMID:21267068
- Pgcka1: (TS23, RNA in situ) PMID:21267068
- Cldn8: (TS23, RNA in situ) PMID:21267068; (TS22, immunohistochemistry) PMID:15366020
- Ca8: (TS23, RNA in situ) PMID:21267068
- Scd3: (TS23, RNA in situ) PMID:21267068
- Krt13: (TS23, RNA in situ) PMID:21267068
- Tjp1 (tight junction protein 1): (TS21, immunohistochemistry) PMID:8950514; (TS22, immunohistochemistry) PMID:8950514; 1 more
- Copb2: (TS23, RNA in situ) PMID:21267068
- Akt1: (TS23, western) PMID:12761849; (TS22, western) PMID:12761849; 1 more
- Prxl2a: (TS23, RNA in situ) PMID:21267068
- Polr2l: (TS23, RNA in situ) PMID:21267068
- Ctbp2 (C-terminal binding protein 2): (TS23, RNA in situ) PMID:21267068
- Aarsd1: (TS23, RNA in situ) PMID:21267068
- Hs6st1: (TS21, RT-PCR) PMID:39217171; (TS23, RNA in situ) PMID:21267068
- Trmt6: (TS23, RNA in situ) PMID:21267068
- Trip10: (TS23, RNA in situ) PMID:21267068
- Epcam: (TS23, RNA in situ) PMID:21267068
- Prkch (protein kinase C, eta): (TS22, western) PMID:12761849; (TS23, western) PMID:12761849; 1 more
- Ifitm7: (TS23, RNA in situ) PMID:21267068
- Efnb2: (TS23, RNA in situ) PMID:21267068
- Selenop: (TS21, RNA in situ) PMID:18956332
- Arnt2: (TS23, RNA in situ) PMID:21267068
- H1f6: (TS23, RNA in situ) PMID:21267068
- Atp11a: (TS23, RNA in situ) PMID:21267068
- Ptpn3: (TS23, RNA in situ) PMID:21267068
- Pdcd7: (TS23, RNA in situ) PMID:21267068
- Ints4: (TS23, RNA in situ) PMID:21267068
- Ugt1a6b: (TS23, RNA in situ) PMID:21267068
- Atf6b: (TS23, RNA in situ) PMID:21267068
- Myc: (TS23, RNA in situ) PMID:21267068
- Mecr: (TS23, RNA in situ) PMID:21267068
- Nip7: (TS23, RNA in situ) PMID:21267068
- Tgfbr2: (TS23, RNA in situ) PMID:8541216
- Fhod1: (TS23, RNA in situ) PMID:21267068
- Foxq1 (forkhead box Q1): (TS23, RNA in situ) PMID:21267068
- Ube2g1: (TS23, RNA in situ) PMID:21267068
- Grpel1: (TS23, RNA in situ) PMID:21267068
- Jade1: (TS23, knock-in reporter) PMID:14612400
- Fgfr1: (TS23, RT-PCR) PMID:39217171; (TS21, RT-PCR) PMID:39217171
- Bcap29: (TS23, RNA in situ) PMID:21267068
- Bhlha15 (basic helix-loop-helix family, member a15): (TS23, RT-PCR) PMID:39217171
- Crispld2: (TS23, RNA in situ) PMID:21267068
- Psmg1: (TS23, RNA in situ) PMID:21267068
- Zfr: (TS23, RNA in situ) PMID:21267068
- Cldn1: (TS23, RNA in situ) PMID:21267068; (TS22, immunohistochemistry) PMID:15366020
- Rbm47: (TS23, RNA in situ) PMID:21267068
- Aqp1 (aquaporin 1): (TS23, western) PMID:20121927; (TS21, RT-PCR) PMID:20121927; 4 more
- Noxo1 (NADPH oxidase organizer 1): (TS23, RNA in situ) PMID:21267068
- Ocln: (TS22, immunohistochemistry) PMID:15366020
- Egf: (TS23, RT-PCR) PMID:11518516; (TS22, RT-PCR) PMID:11518516; 1 more
- Aurka: (TS23, RNA in situ) PMID:21267068
- Adgra3: (TS23, RNA in situ) PMID:21267068
- Gclc: (TS23, RNA in situ) PMID:21267068
- Mthfd1: (TS23, RNA in situ) PMID:21267068
- Prkcz: (TS21, western) PMID:12761849; (TS22, western) PMID:12761849; 1 more
- Acaa1a: (TS23, RNA in situ) PMID:21267068
- Nxt1: (TS23, RNA in situ) PMID:21267068
- Cdca3: (TS23, RNA in situ) PMID:21267068
- Tnfrsf19: (TS23, RNA in situ) PMID:21267068
- Lpo: (TS23, RT-PCR) PMID:39217171
- Phf14: (TS23, RNA in situ) PMID:21267068
- Smc3: (TS23, RNA in situ) PMID:21267068
- Brinp3: (TS23, RNA in situ) PMID:21267068
- Ankrd6: (TS23, RNA in situ) PMID:21267068
- Hmga1b: (TS23, RNA in situ) PMID:21267068
- Sod2: (TS21, RNA in situ) PMID:21710439; (TS22, RNA in situ) PMID:21710439; 5 more
- Slc12a2: (TS23, RNA in situ) PMID:21267068; (TS21, immunohistochemistry) PMID:41732276; 1 more
- Myo19: (TS23, RNA in situ) PMID:21267068
- Pdxk: (TS23, RNA in situ) PMID:21267068
- Mrps27: (TS23, RNA in situ) PMID:21267068
- Mir19b-1: (TS23, RT-PCR) PMID:21660949; (TS21, RT-PCR) PMID:21660949
- Cldn5: (TS22, immunohistochemistry) PMID:15366020
- Prkar2b: (TS23, RNA in situ) PMID:21267068
- Ung: (TS23, RNA in situ) PMID:21267068
- Gm6676: (TS23, RNA in situ) PMID:21267068
- Acaa1b: (TS23, RNA in situ) PMID:21267068
- Uqcrh: (TS23, RNA in situ) PMID:21267068
- Cmtm4: (TS23, RNA in situ) PMID:21267068
- Mir300 (microRNA 300): (TS23, RNA in situ) PMID:21267068
- Large2: (TS23, RNA in situ) PMID:21267068
- Krt8 (keratin 8): (TS23, RNA in situ) PMID:21267068
- Panx1: (TS23, RNA in situ) PMID:21267068
- Ermp1: (TS23, RNA in situ) PMID:21267068
- Uqcr10 (ubiquinol-cytochrome c reductase, complex III subunit X): (TS23, RNA in situ) PMID:21267068
- F11r: (TS23, RNA in situ) PMID:21267068
- Pds5a: (TS23, RNA in situ) PMID:21267068
- Mgst1: (TS23, RNA in situ) PMID:21267068
- Shq1 (SHQ1 homolog (S. cerevisiae)): (TS23, RNA in situ) PMID:21267068
- Wee1: (TS23, RNA in situ) PMID:21267068
- Prkce: (TS22, western) PMID:12761849; (TS23, western) PMID:12761849; 1 more
- Stat6: (TS23, RNA in situ) PMID:21267068
- Mir204: (TS23, RNA in situ) PMID:21267068
- Plekha3: (TS23, RNA in situ) PMID:21267068
- Echs1: (TS23, RNA in situ) PMID:21267068
- Ndufab1: (TS23, RNA in situ) PMID:21267068
- Kif23: (TS23, RNA in situ) PMID:21267068
- Itgb8: (TS23, RNA in situ) PMID:21267068
- Btbd7: (TS21, western) PMID:27369076; (TS20, western) PMID:27369076
- Armc10 (armadillo repeat containing 10): (TS23, RNA in situ) PMID:21267068
- Mettl16: (TS23, RNA in situ) PMID:21267068
- Sap30bp: (TS23, RNA in situ) PMID:21267068
- Krt15: (TS23, RNA in situ) PMID:21267068
- Prdm16: (TS22, RNA in situ) PMID:19853285
- Arl6ip6: (TS23, RNA in situ) PMID:21267068
- Ephx1: (TS23, RNA in situ) PMID:21267068
- Ntrk2 (neurotrophic tyrosine kinase, receptor, type 2): (TS23, RT-PCR) PMID:39217171
- Med13: (TS23, RNA in situ) PMID:21267068
- Polr2f: (TS23, RNA in situ) PMID:21267068
- Sox4: (TS23, RNA in situ) PMID:21267068
- Edaradd: (TS23, RNA in situ) PMID:21267068
- Prss8: (TS23, RNA in situ) PMID:21267068
- Pgap2: (TS23, RNA in situ) PMID:21267068
- Arl8a: (TS23, RNA in situ) PMID:21267068
- Hs3st3a1: (TS23, RNA in situ) PMID:21267068; (TS21, RT-PCR) PMID:39217171
- Dctpp1: (TS23, RNA in situ) PMID:21267068
- Pdpn: (TS23, RNA in situ) PMID:21267068
- Lyar: (TS23, RNA in situ) PMID:21267068
- Pno1: (TS23, RNA in situ) PMID:21267068
- Add2: (TS23, RNA in situ) PMID:21267068
- Arg1 (arginase, liver): (TS23, RNA in situ) PMID:12049781
- Galnt17: (TS21, RT-PCR) PMID:31882545
- Uqcrc2: (TS23, RNA in situ) PMID:21267068
- Abr: (TS23, RNA in situ) PMID:21267068
- Shmt2: (TS23, RNA in situ) PMID:21267068
- Mcc: (TS23, RNA in situ) PMID:21267068
- Dsc2 (desmocollin 2): (TS23, RNA in situ) PMID:21267068
- Wdr36: (TS23, RNA in situ) PMID:21267068
- Inf2: (TS23, RNA in situ) PMID:21267068
- Nacc2: (TS23, RNA in situ) PMID:21267068
- Xrcc6: (TS23, RNA in situ) PMID:21267068
- Hdac3: (TS23, RNA in situ) PMID:21267068
- Eloc: (TS23, RNA in situ) PMID:21267068
- Smyd5: (TS23, RNA in situ) PMID:21267068
- Emd: (TS23, RNA in situ) PMID:21267068
- Trp63: (TS23, RNA in situ) PMID:21267068
- Cldn7: (TS22, immunohistochemistry) PMID:15366020; (TS23, RNA in situ) PMID:21267068
- Slc35b2 (solute carrier family 35, member B2): (TS23, RNA in situ) PMID:21267068
- Sema3d: (TS23, RNA in situ) PMID:21267068
- Ano1: (TS23, RNA in situ) PMID:21267068
- Wdr31: (TS23, RNA in situ) PMID:21267068
- Gcsh: (TS23, RNA in situ) PMID:21267068
- Kcnn4: (TS23, RNA in situ) PMID:21267068
- Gpx4: (TS23, RNA in situ) PMID:16458079
- 1810055G02Rik: (TS23, RNA in situ) PMID:21267068
- C1qbp: (TS23, RNA in situ) PMID:21267068
- Cyp7b1: (TS23, RNA in situ) PMID:21267068
- Kera: (TS23, RNA in situ) PMID:21267068
- B3galnt2: (TS23, RNA in situ) PMID:21267068
- Foxc1: (TS23, RNA in situ) PMID:21267068
- Gpnmb: (TS23, RNA in situ) PMID:21267068
- Paics: (TS23, RNA in situ) PMID:21267068
- Nop2: (TS23, RNA in situ) PMID:21267068
- Tmem70: (TS23, RNA in situ) PMID:21267068
- Shmt1: (TS23, RNA in situ) PMID:21267068
- Fasn: (TS23, RNA in situ) PMID:21267068
- Hs3st4: (TS21, RT-PCR) PMID:39217171
- Mmgt1: (TS23, RNA in situ) PMID:21267068
- Bid: (TS23, RNA in situ) PMID:21267068
- Dpy30: (TS23, RNA in situ) PMID:21267068
- Lratd2: (TS23, RNA in situ) PMID:21267068
- Cops7a: (TS23, RNA in situ) PMID:21267068
- 1700009N14Rik: (TS23, RNA in situ) PMID:21267068
- Asf1b: (TS23, RNA in situ) PMID:21267068
- Sidt2: (TS23, RNA in situ) PMID:21267068
- Aqp4: (TS23, RT-PCR) PMID:20121927; (TS23, western) PMID:20121927; 3 more
- Arpc5l: (TS23, RNA in situ) PMID:21267068
- Nutf2: (TS23, RNA in situ) PMID:21267068
- Cblc: (TS23, RNA in situ) PMID:21267068
- Adamts19: (TS23, RNA in situ) PMID:21267068
- Ipo13: (TS23, RNA in situ) PMID:21267068
- Fryl: (TS23, RNA in situ) PMID:21267068
- Cldn6: (TS22, immunohistochemistry) PMID:15366020
- Amd1: (TS23, RNA in situ) PMID:21267068
- Mmp14: (TS23, RT-PCR) PMID:39217171; (TS21, RT-PCR) PMID:39217171
- Mllt3 (myeloid/lymphoid or mixed-lineage leukemia; translocated to, 3): (TS23, RNA in situ) PMID:21267068
- Dnmt3b (DNA methyltransferase 3B): (TS23, RNA in situ) PMID:21267068
- Eppk1: (TS23, RNA in situ) PMID:21267068
- Znrd2: (TS23, RNA in situ) PMID:21267068
- Zmiz2: (TS23, RNA in situ) PMID:21267068
- Rpl35a (ribosomal protein L35A): (TS23, RNA in situ) PMID:21267068
- Tmem176a: (TS23, RNA in situ) PMID:21267068
- Ccdc13: (TS23, RNA in situ) PMID:21267068
- Clint1: (TS23, RNA in situ) PMID:21267068
- Fus: (TS22, RNA in situ) PMID:12950080
- Eif4g3: (TS23, RNA in situ) PMID:21267068
- Jak2: (TS23, RNA in situ) PMID:21267068
- Tank: (TS23, RNA in situ) PMID:21267068
- Clcn7: (TS23, RNA in situ) PMID:21267068
- Bex4: (TS23, RNA in situ) PMID:21267068
- Cldn4: (TS22, immunohistochemistry) PMID:15366020
- Tent4a: (TS23, RNA in situ) PMID:21267068
- Cyb5r4: (TS23, RNA in situ) PMID:21267068
- Sema3f (sema domain, immunoglobulin domain (Ig), short basic domain, secreted, (semaphorin) 3F): (TS22, RNA in situ) PMID:9875739; (TS23, RNA in situ) PMID:21267068
- Acyp2 (acylphosphatase 2, muscle type): (TS23, RNA in situ) PMID:21267068
- Atad1: (TS23, RNA in situ) PMID:21267068
- Smarca4: (TS23, RNA in situ) PMID:21267068
- Meg3: (TS22, RNA in situ) PMID:9626496
- Grhl1: (TS23, RNA in situ) PMID:21267068; (TS23, RNA in situ) PMID:16831572
- Cebpb (CCAAT/enhancer binding protein beta): (TS23, RNA in situ) PMID:21267068
- Med25: (TS23, RNA in situ) PMID:21267068
- Ccnd1: (TS23, RT-PCR) PMID:39217171; (TS21, RT-PCR) PMID:39217171; 1 more
- Tgfa: (TS22, RT-PCR) PMID:11518516; (TS21, RT-PCR) PMID:11518516; 1 more
- Gtf3c1: (TS23, RNA in situ) PMID:21267068
- Mlycd: (TS23, RNA in situ) PMID:21267068
- Cnn1: (TS21, RT-PCR) PMID:39217171; (TS23, RT-PCR) PMID:39217171
- Mal2: (TS23, RNA in situ) PMID:21267068
- Flnb: (TS23, RNA in situ) PMID:21267068
- Zbtb1: (TS23, RNA in situ) PMID:21267068
- Nr4a1: (TS23, RNA in situ) PMID:21267068
- Stxbp2: (TS23, RNA in situ) PMID:21267068
- Igsf9: (TS23, RNA in situ) PMID:21267068
- Rab25: (TS23, RNA in situ) PMID:21267068
- Gins4: (TS23, RNA in situ) PMID:21267068
- Znhit3: (TS23, RNA in situ) PMID:21267068
- Acvr2b: (TS23, RNA in situ) PMID:21267068
- Mettl13: (TS23, RNA in situ) PMID:21267068
- Tmem254: (TS23, RNA in situ) PMID:21267068
- Gtf2h3: (TS23, RNA in situ) PMID:21267068
- Gm3099: (TS23, RNA in situ) PMID:21267068
- Hras: (TS23, RNA in situ) PMID:21267068
- Exosc7: (TS23, RNA in situ) PMID:21267068
- Bhlhb9: (TS23, RNA in situ) PMID:21267068
- 1810009A15Rik (RIKEN cDNA 1810009A15 gene): (TS23, RNA in situ) PMID:21267068
- Scrn2: (TS23, RNA in situ) PMID:21267068
- Hes1: (TS23, RNA in situ) PMID:21267068
- Csrp1: (TS23, RNA in situ) PMID:21267068
- Slc35b1: (TS23, RNA in situ) PMID:21267068
- Asf1a: (TS23, RNA in situ) PMID:21267068
- Mtap (methylthioadenosine phosphorylase): (TS23, RNA in situ) PMID:21267068
- Heatr1: (TS23, RNA in situ) PMID:21267068
- Bcas2: (TS23, RNA in situ) PMID:21267068
- Ube2t: (TS23, RNA in situ) PMID:21267068
- Jmjd6: (TS23, RNA in situ) PMID:21267068
- Eps8l2: (TS23, RNA in situ) PMID:21267068
- Tubb3: (TS22, immunohistochemistry) PMID:23789091; (TS20, immunohistochemistry) PMID:35427599; 2 more
- Zfp593: (TS23, RNA in situ) PMID:21267068
- Mthfd1l: (TS23, RNA in situ) PMID:21267068
- Bmp7: (TS21, RNA in situ) PMID:7490098
- Mt2: (TS23, RNA in situ) PMID:21267068
- Pip: (TS23, RT-PCR) PMID:12890565; (TS22, RT-PCR) PMID:12890565; 1 more
- Mrpl4 (mitochondrial ribosomal protein L4): (TS23, RNA in situ) PMID:21267068
- Ndst2: (TS21, RT-PCR) PMID:39217171
- Mrap: (TS23, RNA in situ) PMID:21267068
- Ier3ip1 (immediate early response 3 interacting protein 1): (TS23, RNA in situ) PMID:21267068
- Hpn: (TS23, RNA in situ) PMID:21267068
- Tex2: (TS23, RNA in situ) PMID:21267068
- Birc5: (TS22, immunohistochemistry) PMID:9990045
- Itgav: (TS23, RNA in situ) PMID:21267068
- Hip1r: (TS23, RNA in situ) PMID:21267068
- Hes6 (hairy and enhancer of split 6): (TS23, RNA in situ) PMID:10906477; (TS22, RNA in situ) PMID:10906477
- Slc39a10: (TS23, RNA in situ) PMID:21267068
- Ngfr: (TS21, RT-PCR) PMID:39217171
- Mpzl2: (TS22, RNA in situ) PMID:9585423
- Hyls1: (TS23, RNA in situ) PMID:15843405
- Ceacam10: (TS23, RNA in situ) PMID:21267068
- Abhd17c: (TS23, RNA in situ) PMID:21267068
- Nme7: (TS23, RNA in situ) PMID:21267068
- Epha2 (Eph receptor A2): (TS23, RNA in situ) PMID:21267068
- Btf3: (TS23, RNA in situ) PMID:21267068
- Fam25a: (TS23, RNA in situ) PMID:21267068
- Gm5648: (TS23, RNA in situ) PMID:21267068
- Usp15 (ubiquitin specific peptidase 15): (TS23, RNA in situ) PMID:21267068
- Galnt1: (TS21, RT-PCR) PMID:31882545
- Atf5: (TS23, RNA in situ) PMID:21267068
- Lamb2: (TS21, RT-PCR) PMID:39217171; (TS21, RT-PCR) PMID:17601529; 4 more
- Ifi44l: (TS23, RNA in situ) PMID:21267068
- Ist1: (TS23, RNA in situ) PMID:21267068
- Etv4: (TS23, RT-PCR) PMID:39217171; (TS21, RT-PCR) PMID:39217171
- St6galnac6: (TS23, RNA in situ) PMID:21267068
- Mlec: (TS23, RNA in situ) PMID:21267068
- Phyh: (TS23, RNA in situ) PMID:21267068
- C130073F10Rik: (TS23, RNA in situ) PMID:21267068
- Imp4: (TS23, RNA in situ) PMID:21267068
- Galnt16 (polypeptide N-acetylgalactosaminyltransferase 16): (TS21, RT-PCR) PMID:31882545
- Tgm2: (TS22, RT-PCR) PMID:15740708; (TS23, RT-PCR) PMID:15740708
- Sars1: (TS23, RNA in situ) PMID:21267068
- Grb7: (TS22, immunohistochemistry) PMID:39343875; (TS23, RNA in situ) PMID:21267068
- Gphr: (TS23, RNA in situ) PMID:21267068
- T: (TS22, western) PMID:27369076; (TS20, RT-PCR) PMID:27369076; 4 more
- Fads2b (fatty acid desaturase 2B): (TS23, RNA in situ) PMID:21267068
- Ivns1abp (influenza virus NS1A binding protein): (TS23, RNA in situ) PMID:21267068
- Ankrd13c: (TS23, RNA in situ) PMID:21267068
- Acsl5: (TS23, RNA in situ) PMID:21267068
- Uchl5: (TS23, RNA in situ) PMID:21267068
- Txnl4a: (TS23, RNA in situ) PMID:21267068
- Hs3st5: (TS21, RT-PCR) PMID:39217171
- Gys1: (TS21, RT-PCR) PMID:41518429
- Megf6: (TS23, RNA in situ) PMID:21267068
- Cacybp: (TS23, RNA in situ) PMID:21267068
- Fam199x: (TS23, RNA in situ) PMID:21267068
- Rps6ka6: (TS23, RNA in situ) PMID:21267068
- Uhrf1: (TS23, RNA in situ) PMID:21267068
- Lgalsl: (TS23, RNA in situ) PMID:21267068
- Patz1: (TS23, RNA in situ) PMID:21267068
- Hs6st2: (TS21, RT-PCR) PMID:39217171
- Fam241b: (TS23, RNA in situ) PMID:21267068
- Has3 (hyaluronan synthase 3): (TS23, RNA in situ) PMID:21267068
- Rcl1: (TS23, RNA in situ) PMID:21267068
- Mapk13: (TS23, RNA in situ) PMID:21267068
- Tdp2: (TS23, RNA in situ) PMID:10764746
- Cdc42: (TS22, immunohistochemistry) PMID:12112462; (TS22, western) PMID:12112462; 1 more
- Tcaf2: (TS23, RNA in situ) PMID:21267068
- Psma1: (TS23, RNA in situ) PMID:21267068
- Zfp219: (TS23, RNA in situ) PMID:21267068
- Pxt1: (TS23, RNA in situ) PMID:21267068
- Rnf138: (TS23, RNA in situ) PMID:21267068
- Cenph: (TS23, RNA in situ) PMID:21267068
- Nrk: (TS23, RNA in situ) PMID:21267068
- Phlda1: (TS23, RNA in situ) PMID:21267068
- Rfc3: (TS23, RNA in situ) PMID:21267068
- Synj2: (TS23, RNA in situ) PMID:21267068
- Gpc3: (TS23, RT-PCR) PMID:39217171
- Col9a3: (TS23, RNA in situ) PMID:21267068
- Pcmtd1: (TS23, RNA in situ) PMID:21267068
- Bcar3: (TS23, RNA in situ) PMID:21267068
- Melk: (TS23, RNA in situ) PMID:21267068
- Col3a1: (TS21, RT-PCR) PMID:9382709; (TS22, RT-PCR) PMID:9382709
- Ssh3: (TS22, RNA in situ) PMID:14531860
- Dnaaf2: (TS23, RNA in situ) PMID:21267068
- Polr3e: (TS23, RNA in situ) PMID:21267068
- Tmem86a: (TS23, RNA in situ) PMID:21267068
- Stau2: (TS23, RNA in situ) PMID:21267068
- Pithd1: (TS23, RNA in situ) PMID:21267068
- Cenpu (centromere protein U): (TS23, RNA in situ) PMID:23724000
- Mmp2: (TS23, RT-PCR) PMID:39217171; (TS21, RT-PCR) PMID:39217171
- Galnt9: (TS21, RT-PCR) PMID:31882545
- Nop14: (TS23, RNA in situ) PMID:21267068
- Dis3l2: (TS23, RNA in situ) PMID:21267068
- Aspa: (TS23, RNA in situ) PMID:21267068
- Zfp385a: (TS23, RNA in situ) PMID:21267068
- Kif13a: (TS23, RNA in situ) PMID:21267068
- Drosha: (TS23, RNA in situ) PMID:21267068
- Meis1: (TS23, RNA in situ) PMID:21267068
- Cldn3 (claudin 3): (TS22, immunohistochemistry) PMID:15366020; (TS23, RNA in situ) PMID:21267068
- Ckap5: (TS23, RNA in situ) PMID:21267068
- Rnf43: (TS23, RNA in situ) PMID:21267068
- Naa10: (TS23, RNA in situ) PMID:21267068
- Emg1: (TS21, RNA in situ) PMID:20858271; (TS23, RNA in situ) PMID:20858271
- Slc25a1: (TS23, RNA in situ) PMID:21267068
- Hprt1: (TS23, RNA in situ) PMID:21267068
- Suclg2: (TS23, RNA in situ) PMID:21267068
- 2610042L04Rik: (TS23, RNA in situ) PMID:21267068
- Mir291a: (TS23, RNA in situ) PMID:21267068
- Cluh: (TS23, RNA in situ) PMID:21267068
- Itga9: (TS23, RNA in situ) PMID:21267068
- Rrm1: (TS23, RNA in situ) PMID:21267068
- Cttnbp2nl: (TS23, RNA in situ) PMID:21267068
- Ghitm: (TS23, RNA in situ) PMID:21267068
- Krt10: (TS23, RNA in situ) PMID:21267068
- Map3k1: (TS23, RNA in situ) PMID:21267068
- Slc25a13: (TS21, RNA in situ) PMID:10610724; (TS23, RNA in situ) PMID:21267068
- Emb: (TS23, RNA in situ) PMID:21267068
- Grk6 (G protein-coupled receptor kinase 6): (TS23, RNA in situ) PMID:21267068
- Arl8b: (TS23, RNA in situ) PMID:21267068
- Zfp7 (zinc finger protein 7): (TS23, RNA in situ) PMID:21267068
- Slc2a1: (TS23, RNA in situ) PMID:21267068
- Psrc1: (TS23, RNA in situ) PMID:21267068
- Gstt3: (TS23, RNA in situ) PMID:21267068
- Srf: (TS23, RNA in situ) PMID:21267068
- Chat: (TS21, RT-PCR) PMID:35427599; (TS20, RT-PCR) PMID:35427599
- Galnt4: (TS21, RT-PCR) PMID:31882545
- Inip: (TS23, RNA in situ) PMID:21267068
- Nkd2: (TS23, RNA in situ) PMID:21267068
- Rpp30: (TS23, RNA in situ) PMID:21267068
- Ttc3 (tetratricopeptide repeat domain 3): (TS22, RNA in situ) PMID:10473140
- Snrnp40: (TS23, RNA in situ) PMID:21267068
- Med14: (TS23, RNA in situ) PMID:21267068
- Fastkd5: (TS23, RNA in situ) PMID:21267068
- Rigi: (TS23, RNA in situ) PMID:21267068
- Galnt15: (TS21, RT-PCR) PMID:31882545
- Rcc1: (TS23, RNA in situ) PMID:21267068
- Fastkd2 (FAST kinase domains 2): (TS23, RNA in situ) PMID:21267068
- Fgfr2 (fibroblast growth factor receptor 2): (TS23, RT-PCR) PMID:39217171; (TS21, RT-PCR) PMID:39217171; 1 more
- Scrib: (TS23, RNA in situ) PMID:12499390
- Prim2: (TS23, RNA in situ) PMID:21267068
- Litaf: (TS23, RNA in situ) PMID:21267068
- Psma3: (TS23, RNA in situ) PMID:21267068
- Jagn1: (TS23, RNA in situ) PMID:21267068
- Lsr (lipolysis stimulated lipoprotein receptor): (TS23, RNA in situ) PMID:21267068
- Hpse: (TS22, RT-PCR) PMID:17959718; (TS21, RT-PCR) PMID:17959718
- Ppme1: (TS23, RNA in situ) PMID:21267068
- Slco1a1: (TS23, RNA in situ) PMID:21267068
- Cdcp1: (TS23, RNA in situ) PMID:21267068
- Psph: (TS23, RNA in situ) PMID:21267068
- Dcaf4: (TS23, RNA in situ) PMID:21267068
- Cebpa: (TS23, RNA in situ) PMID:21267068
- Gbp10 (guanylate-binding protein 10): (TS23, RNA in situ) PMID:21267068
- Rps27l: (TS23, RNA in situ) PMID:21267068
- Trim33: (TS23, RNA in situ) PMID:21267068
- Galnt13: (TS21, RT-PCR) PMID:31882545
- Ndufs1: (TS23, RNA in situ) PMID:21267068
- Gtf3c2: (TS23, RNA in situ) PMID:21267068
- Timcc: (TS23, RNA in situ) PMID:21267068
- Taf13: (TS23, RNA in situ) PMID:21267068
- Polr2b (polymerase (RNA) II (DNA directed) polypeptide B): (TS23, RNA in situ) PMID:21267068
- Lactb2: (TS23, RNA in situ) PMID:21267068
- Hs3st6: (TS21, RT-PCR) PMID:39217171
- Prdx6 (peroxiredoxin 6): (TS23, RNA in situ) PMID:21267068
- Smad5: (TS23, RNA in situ) PMID:21267068
- Ncoa6 (nuclear receptor coactivator 6): (TS23, RNA in situ) PMID:21267068
- Rab31: (TS23, RNA in situ) PMID:21267068
- Pklr: (TS23, RNA in situ) PMID:21267068

Further genes annotated to more specific terms (54):
- Ebag9 (estrogen receptor-binding fragment-associated gene 9)
- Ptn (pleiotrophin)
- Esrp2 (epithelial splicing regulatory protein 2)
- Fgfbp1 (fibroblast growth factor binding protein 1)
- Krt17 (keratin 17)
- Ceacam1 (CEA cell adhesion molecule 1)
- Barx1 (BarH-like homeobox 1)
- Adcyap1r1 (adenylate cyclase activating polypeptide 1 receptor 1)
- Edar (ectodysplasin-A receptor)
- Nid2 (nidogen 2)
- Eaf2 (ELL associated factor 2)
- Cxcr4 (C-X-C motif chemokine receptor 4)
- Fyttd1 (forty-two-three domain containing 1)
- Gpr153 (G protein-coupled receptor 153)
- Itga6 (integrin alpha 6)
- Aifm1 (apoptosis-inducing factor, mitochondrion-associated 1)
- Tgfbr1 (transforming growth factor, beta receptor I)
- Cxcl12 (C-X-C motif chemokine ligand 12)
- Pygb (brain glycogen phosphorylase)
- Epha8 (Eph receptor A8)
- Cd248 (CD248 antigen, endosialin)
- Fap (fibroblast activation protein)
- Mia (MIA SH3 domain containing)
- Eda (ectodysplasin-A)
- Rarb (retinoic acid receptor, beta)
- Hand2 (heart and neural crest derivatives expressed 2)
- Hmga2 (high mobility group AT-hook 2)
- Tnfrsf21 (tumor necrosis factor receptor superfamily, member 21)
- P4hb (prolyl 4-hydroxylase, beta polypeptide)
- Brme1 (break repair meiotic recombinase recruitment factor 1)
- Sox9 (SRY (sex determining region Y)-box 9)
- Prkar1b (protein kinase, cAMP dependent regulatory, type I beta)
- Slitrk1 (SLIT and NTRK-like family, member 1)
- Rdh10 (retinol dehydrogenase 10 (all-trans))
- Trim37 (tripartite motif-containing 37)
- Camk2b (calcium/calmodulin-dependent protein kinase II, beta)
- Ttyh2 (tweety family member 2)
- Spry4 (sprouty RTK signaling antagonist 4)
- Epha1 (Eph receptor A1)
- Kit (Kit proto-oncogene receptor tyrosine kinase)
- Krt5 (keratin 5)
- Sdc1 (syndecan 1)
- Lpl (lipoprotein lipase)
- Vim (vimentin)
- Net1 (neuroepithelial cell transforming gene 1)
- Rab6a (RAB6A, member RAS oncogene family)
- Cdk11b (cyclin dependent kinase 11B)
- Gask1b (golgi associated kinase 1B)
- Cxadr (coxsackie virus and adenovirus receptor)
- Msx2 (msh homeobox 2)
- Ldhb (lactate dehydrogenase B)
- Axin2 (axin 2)
- Atp1a1 (ATPase, Na+/K+ transporting, alpha 1 polypeptide)
- Rarg (retinoic acid receptor, gamma)
